# congenital nonspherocytic hemolytic anemia 4

Organism: Xenopus laevis
Source: Alliance of Genome Resources disease annotations
Evidence codes: IEA electronic annotation

A congenital nonspherocytic hemolytic anemia that has material basis in homozygous or compound heterozygous mutation in the PHI gene (GPI) on chromosome 19q13.

Associated genes (2):
- gpi.S (glucose-6-phosphate isomerase S homeolog): implicated via orthology, IEA based on GPI (Hsa)
- gpi.L (glucose-6-phosphate isomerase L homeolog): implicated via orthology, IEA based on GPI (Hsa)

Identifier: DOID:0051005
Synonyms: CNSHA4; DISORDER OF GLYCOLYSIS; GPI-RELATED CONDITION; HEMOLYTIC ANEMIA DUE TO GLUCOPHOSPHATE ISOMERASE DEFICIENCY; Nonspherocytic Hemolytic Anemia due to Glucose Phosphate Isomerase Deficiency
Parent terms: is a autosomal recessive disease; is a congenital nonspherocytic hemolytic anemia; is a inherited metabolic disorder
